# negative regulation of androgen receptor signaling pathway

Organism: Bos taurus
Source: Gene Ontology annotations
Aspect: biological process
Evidence codes: IEA electronic annotation; ISS sequence or structural similarity

Any process that decreases the rate, frequency, or extent of the androgen receptor signaling pathway.

Genes annotated directly (1):
- TCF21 (transcription factor 21): involved in, ISS; IEA

Genes annotated directly: involved in, IEA (8):
A0AAF6ZDH4 FOXH1 HDAC1 HEYL NCOR1 NODAL SIRT1 SMARCA4

Identifier: GO:0060766
Synonyms: negative regulation of androgen receptor signalling pathway
Parent terms: is a negative regulation of intracellular steroid hormone receptor signaling pathway; is a regulation of androgen receptor signaling pathway
Regulates: negatively regulates androgen receptor signaling pathway
